Organism: Homo sapiens
Source: ChEA3 tissue library, fibroblast
Content: genes co-expressed with the factor in samples of this tissue

Co-expressed genes (300):
HMX1, SHISA8, CDX2, CTA-246H3.8, DUSP15, PDX1, BARHL2, PRDM13, POU4F1, RP4-591B8.2, HOXD13, NKX2-4, JAG2, LBX1, HEY1, ZNF768, MTCO1P48, EN2, NKX2-5, RPS2, RP4-725G10.4, SPDYC, RHOXF1P3, E2F6P4, CLEC4F,
FOXC1, SPINK2, HOXB9, ESX1, SMIM45, AC139712.1, ZNF703, HAPLN2, HS6ST2, SLC25A51P1, FLT4, RPL39, THAP12P7, GBX1, NUP62CL, CA2, CD207, RADX, AMOT, PHB1P5, ZCCHC12, RP11-139G7.1, CA8, RP6-24A23.6, KRTDAP,
LONRF3, RPS4X, SLC31A1P1, CYP4F32P, GPR27, PYGL, PRRT4, RP11-30P21.2, IRS4, AC115283.1, RHOXF1, CKMT1B, PLIN1, BCOR, LDHD, TUBBP5, CDC25A, DLL1, USP9YP14, TSC22D3, NRARP, DUSP9, HID1, RPL23AP93, FOXN4,
MAGEB18, MAZ, HLA-C, EEF1A2, HES4, TMEM132E, HDAC1, GSTM3P1, RASGEF1C, RHOXF1P1, RAC3, VDAC1P10, SLAIN1, CBY2, CKB, COQ8A, OLIG1, NHLH2, KRTAP19-1, DIPK1B, CKMT1A, LONP1, GIPC3, MEGF11, CSPG5,
HELT, PARP1, AP000936.1, TOMM20, EEF1G, MAPK8IP2, RPL4, EEF2, ADCK2, SNX10, NUP133, RP11-152C15.1, H1-0, RPL29, CEACAM4, EBF4, RNF40, DADB-110M10.7, XXBAC-BPG32J3.19, ATF4, CEBPG, EPOP, PPP1R8, PRSS30P, PNMA8A,
CSNK1E, LTB, ATF3, MYO15B, YARS1, GNAI2P1, BMP7, RBM11, HLA-B, ZNF711, ADRA2C, ALDH5A1, KCNK13, BEX2, ISYNA1, FOXRED2, IRX4, LRATD2, SLC6A8, RPL41P2, KCNJ4, P2RX2, ZNF664, GUSBP6, CRYGD,
CDC7, TLX3, TMEM74B, DHX30, REEP1, SLC12A7, CCDC197, RPL7A, GPC3, RP11-193H5.7, PHB1P6, MAP7D2, B3GNT3, HOXC13, EMD, MTND2P26, EZHIP, RPRD1A, RPL36A, LHX6, ASNS, RP11-416L21.2, SEPTIN5, ASCL2, SLC44A5,
RP11-767L7.1, TOMM20P4, RP11-52I18.1, PRCC, APH1A, RP11-364B14.3, LMTK1, PROK2, RACK1, C2orf72, ZNF503, SCAP, RP11-693J15.3, HLA-A, STOX1, RNF138, MAPK15, SHROOM2P1, SMO, SPDYE18, NUP210, PDXP, BEX5, PYCR2, COX6CP16,
ST13, RPS7, RAB6B, RP11-229A12.2, PRAMEF7, HOOK1, RPL26, IGLVIVOR22-1, CDT1, ATP1A1, RP11-292K15.2, RPL24, OTUD1, GOLGA2P7, STXBP2, THAP11, KCNMB3P1, FBXL19, MAGEA2B, SLC3A2, AC092642.1, SYNGR4, DMRTA2, RPS10, DLX4,
UPF1, GAGE12E, DGCR2, PRR14, GAPDHP29, PRAMEF12, DENND11, RPS17, NAP1L4P3, RAP1GAP, H2BW1, ZNF282, HMGB1P26, CDK5R2, GDI1, ATPAF1, EGLN1, H1-10, DMRT3, NOXA1, RP13-75G22.1, YBX3, TMUB1, DDIT4, RPSAP11,
ASPNAT, CELF6, GLA, IFT140, TMEM255A, TP73, RP11-615I2.3, RHPN1, HPCAL4, RP11-2C24.9, MINAR1, LY6H, RP11-603B24.2, INSM1, ZBED10P, MNX1, HSFY3P, HLA-H, RP11-364P2.2, RPS6, CCDC117, KLHL14, ZNF853, SCML1, BCORL1,
MAPK4, SDR16C5, NR5A1, AARS1, RASGEF1A, PIM3, SOWAHA, PRPF19, DDX17, ZNF24, SFMBT2, SENP3, GABRD, EXO1, SLC25A5P5, KDM5C, VARS2, SMG5, SSU72P6, MTND1P9, VAMP8, MMD2, MBD3L3, SPTBN4, MST1

Transcription factor: CEBPA (CCAAT enhancer binding protein alpha)
